Structure: anal fin radial
Species: Danio rerio
Database: Alliance of Genome Resources curated wild-type expression
Description: Internal skeletal supports of the anal fin.
Identifier: ZFA:0001646
Synonyms: anal fin radials
Parent terms: is a radial
Child terms with annotated genes: anal fin proximal radial (1); anal fin distal radial (1)
Aspect: zebrafish anatomy

Genes expressed here (4):
- gdf5 (growth differentiation factor 5): (Juvenile:Days 30-44, RNA in situ) PMID:21509898; (Larval:Days 21-29, RNA in situ) PMID:21509898
- meis1b (Meis homeobox 1 b): (Larval:Day 5, RNA in situ) PMID:29719716; (Larval:Day 6, RNA in situ) PMID:29719716
- scxa (scleraxis bHLH transcription factor a): (Juvenile:Days 30-44, RNA in situ) PMID:31100023; (Larval:Days 21-29, RNA in situ) PMID:31100023
- sox9a (SRY-box transcription factor 9a): (Juvenile:Days 30-44, RNA in situ) PMID:31100023

Further genes annotated to more specific terms (1):
dlx5a
